# regulation of neuron apoptotic process

Organism: Rattus norvegicus
Source: Gene Ontology annotations
Aspect: biological process
Further genes annotated only to more specific terms: 317
Evidence codes: IBA biological aspect of ancestor; IDA direct assay; IEA electronic annotation; IEP expression pattern; IMP mutant phenotype; ISO sequence orthology; ISS sequence or structural similarity; NAS non-traceable author statement; TAS traceable author statement

Any process that modulates the occurrence or rate of cell death by apoptotic process in neurons.

Genes annotated directly (27):
- Akt1s1 (AKT1 substrate 1): involved in, ISO
- App (amyloid beta precursor protein): involved in, IEP PMID:33574912
- Bace1 (beta-secretase 1): involved in, IEP PMID:33574912
- Bax (BCL2 associated X, apoptosis regulator): acts upstream of or within, ISO | involved in, IEP PMID:33574912; IEA
- Bcl2 (BCL2, apoptosis regulator): involved in, IEP PMID:33574912; IEA
- Casp3 (caspase 3): involved in, IEP PMID:33574912
- Egln1 (egl-9 family hypoxia-inducible factor 1): involved in, IBA
- Egln2 (egl-9 family hypoxia-inducible factor 2): involved in, ISS; IBA; ISO
- Egln3 (egl-9 family hypoxia-inducible factor 3): involved in, ISS; IBA; ISO
- Faim2 (Fas apoptotic inhibitory molecule 2): involved in, ISS; IEA; ISO
- G6pd (glucose-6-phosphate dehydrogenase): involved in, IDA PMID:12414804
- Grm4 (glutamate metabotropic receptor 4): involved in, NAS PMID:16178733
- Htt (huntingtin): involved in, ISO
- Igf1 (insulin-like growth factor 1): involved in, IMP PMID:33574912
- Kif14 (kinesin family member 14): involved in, IEA; ISO
- Map2k7 (mitogen activated protein kinase kinase 7): involved in, IEA
- Mef2c (myocyte enhancer factor 2C): involved in, ISS; ISO
- Nae1 (NEDD8 activating enzyme E1 subunit 1): involved in, ISO
- Npm1 (nucleophosmin 1): involved in, IMP PMID:15893727
- Nsmf (NMDA receptor synaptonuclear signaling and neuronal migration factor): involved in, IMP PMID:18303947
- Park7 (Parkinsonism associated deglycase): involved in, ISS; ISO
- Pcsk9 (proprotein convertase subtilisin/kexin type 9): involved in, ISS; IEA; ISO
- Pink1 (PTEN induced kinase 1): involved in, IEA; ISO
- Ptpn5 (protein tyrosine phosphatase, non-receptor type 5): involved in, IMP PMID:19625523
- Sigmar1 (sigma non-opioid intracellular receptor 1): involved in, ISS; IBA; IEA; ISO
- Snrk (SNF related kinase): involved in, TAS PMID:10930554
- Trim2 (tripartite motif-containing 2): involved in, IMP PMID:21478148; ISS; IEA; ISO

Genes annotated directly: acts upstream of or within, ISO (9):
Tp73, Ubb, Gata3, Ntf3, Bdnf, Grid2, Grin1, Kcnip3, Tp53

Identifier: GO:0043523
Synonyms: regulation of apoptosis of neuronal cells; regulation of apoptosis of neurons; regulation of neuron programmed cell death; regulation of neuronal cell programmed cell death; regulation of programmed cell death of neuronal cells; regulation of programmed cell death, neurons
Parent terms: is a regulation of apoptotic process
Regulates: regulates neuron apoptotic process
Child terms with annotated genes: negative regulation of neuron apoptotic process (230); positive regulation of neuron apoptotic process (116); regulation of hippocampal neuron apoptotic process (8); regulation of oxidative stress-induced neuron intrinsic apoptotic signaling pathway (25); regulation of endoplasmic reticulum stress-induced neuron intrinsic apoptotic signaling pathway (4); regulation of outer hair cell apoptotic process (2); regulation of motor neuron apoptotic process (11)
